MUC20
Homo sapiens, Enrichr library BioPlex 2017

Set type: proteins that physically interact with the named protein or belong to its complex
Resource: http://bioplex.hms.harvard.edu/

Genes (21):
AP3S1 ARF6 CERCAM FASTKD3 GATB GK GTPBP2 PPM1F PPT2 RAD51B RANGRF RBM15 RPL23 SIRAL1 SLC25A14 TRMT44 TUBA4A TUBB1 TUBB3 TUFM ZNG1A
